PTK2 (protein tyrosine kinase 2)
Homo sapiens, KEA3, PIPs library

Content: binding partners predicted by PIPs

Interacting proteins (34):
- ABL2 (ABL proto-oncogene 2, non-receptor tyrosine kinase)
- ATR (ATR checkpoint kinase)
- AVIL (advillin)
- BCAR1 (BCAR1 scaffold protein, Cas family member)
- CRKL (CRK like proto-oncogene, adaptor protein)
- CSF1R (colony stimulating factor 1 receptor)
- DLG1 (discs large MAGUK scaffold protein 1)
- EGFR (epidermal growth factor receptor)
- ERBB2 (erb-b2 receptor tyrosine kinase 2)
- FYN (FYN proto-oncogene, Src family tyrosine kinase)
- GNA12 (G protein subunit alpha 12)
- GRAP (GRB2 related adaptor protein)
- GRB2 (growth factor receptor bound protein 2)
- GRIN2D (glutamate ionotropic receptor NMDA type subunit 2D)
- ITK (IL2 inducible T cell kinase)
- JAK2 (Janus kinase 2)
- KIT (KIT proto-oncogene, receptor tyrosine kinase)
- PDGFRA (platelet derived growth factor receptor alpha)
- PDGFRB (platelet derived growth factor receptor beta)
- PITPNM2 (phosphatidylinositol transfer protein membrane associated 2)
- PSMA4 (proteasome 20S subunit alpha 4)
- PSMA6 (proteasome 20S subunit alpha 6)
- PTPN6 (protein tyrosine phosphatase non-receptor type 6)
- RASA1 (RAS p21 protein activator 1)
- SEC23A (SEC23 homolog A, COPII component)
- SH2B3 (SH2B adaptor protein 3)
- SHC2 (SHC adaptor protein 2)
- SHC3 (SHC adaptor protein 3)
- SLA2 (Src like adaptor 2)
- STAT3 (signal transducer and activator of transcription 3)
- STAT5A (signal transducer and activator of transcription 5A)
- STAT5B (signal transducer and activator of transcription 5B)
- YES1 (YES proto-oncogene 1, Src family tyrosine kinase)
- ZAP70 (zeta chain of T cell receptor associated protein kinase 70)
